Organism: Drosophila melanogaster
Source: Alliance of Genome Resources curated wild-type expression

Genes expressed here (6):
- Dr (Drop): (embryonic stage 15, immunohistochemistry) PMID:16929521
- fuss (fussel): (embryonic stage 14, RNA in situ) PMID:22874913; (embryonic stage 13, RNA in situ) PMID:22874913; 2 more
- lab (labial): (embryonic stage 10, in situ reporter) PMID:11731458; (embryonic stage 13, in situ reporter) PMID:11731458; 7 more
- Proc (Proctolin): (third instar larval stage, immunohistochemistry) PMID:14750150
- Tk (Tachykinin): (third instar larval stage, immunohistochemistry) PMID:10801863; (second instar larval stage, immunohistochemistry) PMID:10801863
- vvl (ventral veins lacking): (embryonic stage 15, immunohistochemistry) PMID:16326080

Structure: larval tritocerebrum
Tritocerebrum of the late embryonic or larval brain. It is found at the base of the brain hemispheres, partially below the esophagus (Hartenstein et al., 2015; Hartenstein et al., 2018).
Identifier: FBbt:00001962
Synonyms: embryonic/larval tritocerebrum; larval anterior periesophageal neuropils; larval PENPa
Parent terms: is a larval neuromere; is a tritocerebrum; part of larval intercalary segment; part of embryonic/larval periesophageal neuropils; part of larval central brain
Child terms with annotated genes: embryonic/larval tritocerebral commissure (1)
